entry into host cell
Homo sapiens, miEAA, miRPathDB GO Biological process mature

microRNAs (13):
hsa-miR-133b, hsa-miR-146a-5p, hsa-miR-155-5p, hsa-miR-199a-5p, hsa-miR-200a-3p, hsa-miR-203a-3p, hsa-miR-205-5p, hsa-miR-22-3p, hsa-miR-302d-5p, hsa-miR-30a-5p, hsa-miR-34a-5p, hsa-miR-34c-5p, hsa-miR-663a
